# LINC01898

Organism: Homo sapiens
Source: Enrichr library lncHUB lncRNA Co-Expression
Set type: genes whose expression correlates most with the named gene across public RNA-seq samples
Resource: https://amp.pharm.mssm.edu/lnchub/

Genes (100):
- ABI3BP (ABI family member 3 binding protein)
- ACTL9 (actin like 9)
- ADAM30 (ADAM metallopeptidase domain 30)
- AEBP1 (AE binding protein 1)
- ANKRD7 (ankyrin repeat domain 7)
- ASB18 (ankyrin repeat and SOCS box containing 18)
- AXL (AXL receptor tyrosine kinase)
- C16orf78 (chromosome 16 open reading frame 78)
- C20orf173 (chromosome 20 open reading frame 173)
- CATSPER4 (cation channel sperm associated 4)
- CBLL2 (Cbl proto-oncogene like 2)
- CCT8L2 (chaperonin containing TCP1 subunit 8 like 2)
- CETN1 (centrin 1)
- CIMIP4 (ciliary microtubule inner protein 4)
- CRX (cone-rod homeobox)
- CST8 (cystatin 8)
- CT55 (cancer/testis antigen 55)
- CYLC2 (cylicin 2)
- DAOA (D-amino acid oxidase activator)
- DEFB105A (defensin beta 105A)
- DEFB118 (defensin beta 118)
- DEPDC4 (DEP domain containing 4)
- DKKL1 (dickkopf like acrosomal protein 1)
- EFCAB9 (EF-hand calcium binding domain 9)
- EXD1 (exonuclease 3'-5' domain containing 1)
- FAM221B (family with sequence similarity 221 member B)
- GALNTL5 (polypeptide N-acetylgalactosaminyltransferase like 5)
- GJD4 (gap junction protein delta 4)
- GLT6D1 (glycosyltransferase 6 domain containing 1)
- GOLGA6A (golgin A6 family member A)
- GOLGA6B (golgin A6 family member B)
- GOLGA6C (golgin A6 family member C)
- GOLGA6D (golgin A6 family member D)
- GOLGA6L2 (golgin A6 family like 2)
- GOLGA8F (golgin A8 family member F)
- GOLGA8G (golgin A8 family member G)
- GSTT4 (glutathione S-transferase theta 4)
- IL23R (interleukin 23 receptor)
- IQCF3 (IQ motif containing F3)
- KIF2B (kinesin family member 2B)
- KIR3DX1 (killer cell immunoglobulin like receptor, three Ig domains X1 (pseudogene))
- KLHL10 (kelch like family member 10)
- LYPD4 (LY6/PLAUR domain containing 4)
- MAGEB16 (MAGE family member B16)
- MAGEB6 (MAGE family member B6)
- MAGEC1 (MAGE family member C1)
- MAGEC2 (MAGE family member C2)
- MGAT4D (MGAT4 family member D)
- NCR1 (natural cytotoxicity triggering receptor 1)
- NFILZ (NFIL3 like basic leucine zipper)
- NTMT2 (N-terminal Xaa-Pro-Lys N-methyltransferase 2)
- OR10A6 (olfactory receptor family 10 subfamily A member 6 (gene/pseudogene))
- OR10K1 (olfactory receptor family 10 subfamily K member 1)
- OR2AT4 (olfactory receptor family 2 subfamily AT member 4)
- OR2B3 (olfactory receptor family 2 subfamily B member 3)
- OR4K2 (olfactory receptor family 4 subfamily K member 2)
- OR5A1 (olfactory receptor family 5 subfamily A member 1)
- OR5AP2 (olfactory receptor family 5 subfamily AP member 2)
- OR5W2 (olfactory receptor family 5 subfamily W member 2)
- OR6C65 (olfactory receptor family 6 subfamily C member 65)
- OR6S1 (olfactory receptor family 6 subfamily S member 1)
- OR9Q1 (olfactory receptor family 9 subfamily Q member 1)
- PASD1 (PAS domain containing repressor 1)
- PCDHB1 (protocadherin beta 1)
- PDHA2 (pyruvate dehydrogenase E1 subunit alpha 2)
- PHGDH (phosphoglycerate dehydrogenase)
- PLOD3 (procollagen-lysine,2-oxoglutarate 5-dioxygenase 3)
- PPP3R2 (protein phosphatase 3 regulatory subunit B, beta)
- PROP1 (PROP paired-like homeobox 1)
- PRR30 (proline rich 30)
- PRSS37 (serine protease 37)
- PTPRQ (protein tyrosine phosphatase receptor type Q)
- PTX3 (pentraxin 3)
- SEC14L3 (SEC14 like lipid binding 3)
- SHOX (SHOX homeobox)
- SLC19A4P (solute carrier family 19 member 4, pseudogene)
- SLC35G3 (solute carrier family 35 member G3)
- SLC35G4 (solute carrier family 35 member G4)
- SLC35G5 (solute carrier family 35 member G5)
- SPATA3 (spermatogenesis associated 3)
- SPATA4 (spermatogenesis associated 4)
- SPDYE4 (speedy/RINGO cell cycle regulator family member E4)
- SUN5 (Sad1 and UNC84 domain containing 5)
- TAAR5 (trace amine associated receptor 5)
- TEX13C (TEX13 family member C)
- TEX51 (testis expressed 51)
- TEX54 (testis expressed 54)
- TGIF2LX (TGFB induced factor homeobox 2 like X-linked)
- TKTL2 (transketolase like 2)
- TMEM225 (transmembrane protein 225)
- TMEM271 (transmembrane protein 271)
- TRIM75 (tripartite motif containing 75)
- VCX (variable charge X-linked)
- VCX2 (variable charge X-linked 2)
- VCY (variable charge Y-linked)
- VCY1B (variable charge Y-linked 1B)
- XPNPEP3 (X-prolyl aminopeptidase 3)
- ZIM3 (zinc finger imprinted 3)
- ZNF697 (zinc finger protein 697)
- ZNRF4 (zinc and ring finger 4)
